MLX (MAX dimerization protein MLX)
Homo sapiens, ChEA3 tissue library, retina

Content: genes co-expressed with the factor in samples of this tissue

Co-expressed genes (300):
SENP3, SLC35A2, MAPRE1, EIF2S2, FLII, NR2C2AP, LASP1, CTNNA1, RAB5IF, POLDIP2, XPO6, RAC1, ZNF598, VAMP7, DAZAP1, SAE1, ITPA, COPG1, GLA, NIPA2, CSNK1D, FAHD1, YKT6, UBFD1, MED26,
PSME3, PSMA7, CCDC137, ELK1, STARD3, SEC61A1, SPR, GMEB2, COASY, TIMM22, MIEF1, NUP88, EIF4A1, TRAF4, LRRC59, WRAP53, JPT2, SHKBP1, VARS1, PES1, NSDHL, RGS19, EFTUD2, NXT1, CTU2,
STAU1, PSMD11, TPM3, BCL2L12, RNF114, CEBPB, APEX2, PPP4C, STIP1, STT3A, SNRPA, MID1IP1, PHF23, ATP1B3, STRN4, PPP6R1, PSAT1, KHSRP, CSNK2A1, RER1, MED10, PDXDC1, PSMD3, KCTD5, NELFE,
MAFG, VAMP3, MYBBP1A, ATG101, FTSJ1, WDR46, EIF4G1, EIF3I, PHB1, CANT1, RPS2, CCT8, PSMD8, GFER, ARRDC2, PSMD7, CUL4A, PYCR1, GRB2, GARS1, TICAM1, GSPT1, PDCD2L, MRM1, PTBP1,
IQGAP1, WDR4, EFL1, COLGALT1, TRABD, SIN3B, MRPS15, NIP7, PSMG1, CLIC1, GEMIN4, SLC25A43, TYK2, CHMP4C, MYDGF, LRRC42, UTP14A, SEC13, ZDHHC3, DHX37, NT5C3B, CYFIP1, GANAB, SIRT7, RPN1,
JOSD1, PHGDH, ARPC2, E2F4, CTU1, UBE2I, PPM1G, TEAD4, GNB2, VPS4B, RAB34, GCC1, ETF1, MLEC, WASHC5, ARHGEF2, INO80E, SESN2, SLC39A1, DPM1, TIMM44, SLC25A39, ZDHHC7, MAP2K3, TPD52L2,
ULBP3, TOR1B, COPS3, PDIA6, RASSF3, MCU, FECH, PLEKHF1, UTP4, AUP1, IFRD2, APEH, ENTR1, TRPC4AP, ABHD3, CHAC1, EIF5A, POFUT1, NOP10, CHTF8, NUTF2, PKN1, RPF2, PPIA, LONP1,
PTPN1, AXIN1, BLTP2, RPL19, DGKZ, USP14, ARF1, GMIP, EOLA2, GRWD1, CDC42SE1, PRPF31, IRAK1, PTDSS1, ANKRD11, PNKP, RAB8A, P4HB, HDLBP, ANKRD52, CALU, CCT7, EIF3B, TSR1, VPS26C,
DUS2, SACK1G, GNPNAT1, GART, ATIC, MRPL49, CALR, ARPC3, GOLPH3, ELL, KPNB1, TMED2, MAPKAPK2, ELOVL5, CSE1L, POMGNT1, ULBP2, TOMM22, MYL12B, RPN2, DAP, SYDE1, SNX11, TIMM8A, EPHB4,
SRXN1, NOL6, CCNE1, DLST, ARMC7, SLC52A2, GFUS, TRIP10, PIM3, MRM3, ADSL, PIEZO1, MYO1C, PSMB2, ELAC2, SIRT6, ICAM3, C17orf67, VASP, RNPEP, DDX28, ELF4, BYSL, BCAT2, FAM174C,
EDC4, RAB35, DKC1, THAP11, GCDH, NARS1, REEP4, VAT1, IARS1, NCLN, DDX39A, ZMPSTE24, SH3KBP1, CERS2, PA2G4, TXN, SHMT2, TRIM28, MAPK12, TEN1, EPOP, GMDS, PLP2, SYMPK, MLF2,
EPOR, CPNE1, TMPRSS9, HDGF, CSTF2, FPGS, ADISSP, CLPTM1L, SF3B4, MRPL37, ILK, HLA-A, PPAN, ANXA11, C14orf119, BTG3, PPM1F, PHF5A, PDF, PLOD3, CDK4, ELOVL1, APRT, MEX3D, SNX7
